# GUCUUAC

Organism: Rattus norvegicus
Source: miEAA, miRBase Seed family mature

microRNAs (1):
- rno-miR-200c-5p
